Organism: Homo sapiens
Source: Probes & Drugs

Targets (4):
- JAK2 (Janus kinase 2): biochemical pActivity 6.97
- TTK (TTK protein kinase): covalent; biochemical pActivity 6.74
- JAK1 (Janus kinase 1): covalent; biochemical pActivity 7.31
- JAK3 (Janus kinase 3): covalent; biochemical pActivity 9.22

Compound: PD138772
